KHS2
Homo sapiens, KEA3, The Kinase Library library

Content: substrates predicted from peptide-array kinase motifs

Predicted substrates (865):
AANAT, AATF, ABCC4, ABI1, ABI2, ABL1, ABR, ACAP1, ACIN1, ACTN1, ADAM10, ADAR, ADCY2, ADGRL1, ADRA1D, ADRA2A, AEBP2, AFAP1, AFAP1L1, AFDN, AFF1, AGMO, AGPS, AHNAK, AIP,
AKAP12, AKAP13, AKAP5, AKT1S1, ALYREF, AMER1, AMOT, AMOTL2, ANAPC1, ANXA6, AP2B1, APLP2, AQP9, ARAP3, ARCN1, ARF1, ARF3, ARHGAP11A, ARHGAP17, ARHGAP18, ARHGAP21, ARHGAP25, ARHGAP35, ARHGAP39, ARHGAP45,
ARHGEF26, ARHGEF40, ARMC1, ARPC4, ARPC4-TTLL3, ARPP21, ARVCF, ASAP1, ASIC1, ASIC2, ATF6, ATOSB, ATP7A, ATP8B1, ATP8B2, ATXN2L, AURKA, AURKB, AURKC, BAG6, BAHD1, BAIAP2, BAIAP2L1, BANK1, BCAR3,
BCCIP, BCLAF1, BCR, BICD1, BIN1, BIN2, BIVM-ERCC5, BORA, BORCS6, BRAF, BRAT1, BRSK2, BUB1, BUB1B, BUD13, CABLES1, CAMSAP1, CAMSAP2, CAPN1, CAPZB, CARD9, CARMIL1, CASKIN1, CASKIN2, CASP3,
CASP7, CASR, CASS4, CAVIN1, CAVIN2, CBARP, CBL, CBX3, CCDC8, CCDC85C, CCDC88A, CCM2L, CCNY, CCT6A, CD7, CD99L2, CDC25C, CDC42BPB, CDC42EP1, CDCA2, CDCA3, CDCA7, CDK11A, CDK11B, CDK5R1,
CDR2L, CENPT, CEP131, CEP135, CEP170, CEP43, CEP72, CERT1, CFAP410, CGN, CHD1, CHERP, CHKB, CHP1, CLASP1, CLCN1, CLDN18, CLIP1, CLK2, CLTC, CNOT12, COBLL1, COL17A1, CORO1A, CORO1B,
CPOX, CRACDL, CREBBP, CRIP1, CRIP2, CSNK1D, CSNK1E, CSNK2B, CSRP2, CTNNAL1, CTNNB1, CTNND1, CTPS1, CTTNBP2, CTTNBP2NL, CYBA, CYFIP1, CYP2E1, CYTH1, CYTH2, CYTIP, DAB2IP, DAPK3, DAPP1, DAXX,
DCAF1, DCBLD1, DCBLD2, DCC, DCLK2, DCLRE1C, DDX17, DDX5, DEF6, DEK, DENND1A, DENND1C, DENND2C, DERL1, DES, DGAT1, DGKG, DIAPH2, DIDO1, DIP2A, DIP2B, DIP2C, DISP1, DLG1, DLG5,
DMTN, DMWD, DNAJC1, DOCK10, DOCK6, DOCK7, DOCK9, DRD2, DROSHA, DSC3, DSP, DVL3, DYNC1H1, E4F1, ECT2, EDNRA, EGFR, EHD2, EHD4, EI24, EIF1, EIF1B, EIF2AK2, EIF4E2, EIF4G1,
ELF1, ELFN1, ELMO2, ENAH, ENSA, ENTR1, EP300, EPB41L2, EPB41L4B, EPPK1, EPRS1, EPS15, EPS8, EPS8L1, EPS8L2, ERBB2, ERBB4, ERBIN, ERCC5, ERCC6L, ERF, ESAM, ESYT1, EVA1B, EXOC1,
EXOC2, EXOC3L2, EXPH5, EZR, F11R, FAM111B, FAM117B, FAM171A1, FAM219A, FAM241B, FARP1, FBXW7, FCGR2A, FGF1, FGG, FHDC1, FHOD1, FLII, FMNL2, FNBP1, FOXG1, FOXO1, FRK, FRMD4B, FRYL,
FSCN1, FTSJ1, FXN, FXYD1, GAB1, GAB2, GANAB, GARRE1, GCLM, GCN1, GDI2, GEM, GIMAP1-GIMAP5, GIPC1, GIPC3, GIT1, GIT2, GMIP, GMNN, GMPR2, GPATCH11, GPR37, GPRC5B, GPRIN1, GRIA1,
GRIP1, GRWD1, GSDME, GSTA4, GTF2IRD1, H1-1, H1-2, HABP4, HASPIN, HAUS8, HCK, HCN2, HDAC5, HECTD1, HERC2, HEXIM1, HK2, HMGA1, HNRNPF, HNRNPK, HNRNPL, HNRNPM, HRH1, HSP90AB1, HSPB1,
HSPB8, HUWE1, IFI16, IFRD1, IKZF1, IKZF3, IL2RA, ILF3, ILK, INA, INF2, INSR, IRAG2, IRF3, IRS1, IRS2, IRS4, ITCH, ITGB4, ITPR3, IWS1, JPH1, JUN, JUNB, JUP,
KANK2, KCNAB2, KCND3, KCNH2, KCNJ12, KCNJ8, KCNK12, KCNQ1, KCNQ2, KCNQ3, KCNQ4, KDM1A, KDM5A, KHDRBS1, KIAA0930, KIAA1217, KIAA1549L, KIAA1671, KIF13A, KIF13B, KIF14, KIF26A, KIF2C, KIF3A, KIFC1,
KLF10, KLF2, KLF4, KMT2B, KSR1, KTN1, LAD1, LARP1, LCA5, LDB3, LIG3, LIMK2, LIMS1, LIX1L, LMBRD2, LMNA, LMO7, LPAR1, LPP, LRCH1, LRCH2, LRRC47, LRRC8D, LRRFIP1, LSG1,
LSM1, LSM6, LTB4R, MACF1, MAP2, MAP2K1, MAP2K5, MAP3K11, MAP3K21, MAP3K3, MAP3K5, MAP3K7, MAP4K1, MAP4K2, MAP4K3, MAP7D1, MAP7D3, MAPKAP1, MARCKS, MARCKSL1, MARS1, MARVELD2, MBP, MCM2, MCTP2,
MCTS1, MED29, MEPCE, METAP2, MICAL1, MICALL1, MICALL2, MIS18BP1, MLLT1, MLLT10, MMP14, MOB1A, MOB1B, MOB3A, MORC3, MPHOSPH6, MPHOSPH9, MPRIP, MSH6, MSL3, MSL3B, MSN, MSX2, MTCL2, MTF2,
MTMR10, MTMR14, MTSS1, MTSS2, MYC, MYH1, MYH13, MYH14, MYH2, MYH7, MYL9, MYO10, MYO18A, MYO1E, MYO1F, MYO1G, MYOD1, NAV1, NAV2, NAV3, NCF4, NCKAP5, NCKAP5L, NDRG2, NELFA,
NEO1, NF1, NF2, NFATC1, NFIC, NFKB2, NHERF1, NHSL1, NHSL3, NLGN4X, NMNAT1, NOLC1, NOP2, NOP56, NOTCH2, NOX5, NOXA1, NOXO1, NPM1, NPR1, NR2F6, NSD1, NUFIP2, NUMA1, NUMB,
NUMBL, NUP133, NUP35, NUP93, NUSAP1, OBSCN, OIP5, ORAI1, OSBPL10, OSBPL9, OTUD7B, PA2G4, PACSIN2, PAG1, PAK4, PAK6, PALM2AKAP2, PARD3, PARD6A, PARD6B, PARD6G, PARP1, PARP4, PARVA, PARVB,
PATJ, PATZ1, PDCD11, PDLIM5, PDXDC1, PEBP1, PEG3, PELI1, PFKFB2, PFKP, PHACTR4, PHF2, PHIP, PHLDB1, PHLDB2, PHLPP1, PHRF1, PI4KA, PIGB, PIM1, PIP5K1A, PKD2, PKMYT1, PKP1, PKP2,
PKP3, PKP4, PLCB2, PLD1, PLEC, PLEK, PLEKHA4, PLEKHA5, PLEKHA6, PLEKHA7, PLEKHG1, PLEKHG3, PLEKHH1, PLEKHO1, PLK1, PLK4, PLSCR1, PLXNB1, PNP, POF1B, POLD2, POLR1G, POM121C, PPFIA1, PPFIBP1,
PPFIBP2, PPIP5K1, PPM1H, PPP1R11, PPP1R13B, PPP1R13L, PPP1R9B, PRAG1, PRAM1, PRDM2, PRICKLE1, PRKACA, PRKACB, PRKACG, PRKCD, PRM2, PROSER2, PRP4K, PRPF31, PRPF38B, PRR15, PRR5L, PRRC2A, PRRC2B, PRRC2C,
PRRT3, PTGDR2, PTP4A1, PTP4A2, PTPN14, PTPN18, PTPN6, PTTG1, PUM1, PUM2, PYGO2, PYM1, RAB11FIP1, RAB23, RAB40C, RAB44, RABGEF1, RACGAP1, RACK1, RAD17, RALA, RANBP2, RANGAP1, RAP1GAP, RAPGEF2,
RAPH1, RASA1, RASAL3, RASGRP3, RASIP1, RASSF1, RASSF8, RB1, RBM12B, RBM25, RDX, REEP3, RELB, REPIN1, REPS1, RET, REV3L, RFC3, RFXAP, RGPD1, RGPD2, RGPD3, RGPD4, RGPD5, RGPD6,
RGPD8, RIC3, RICTOR, RING1, RIPK3, RNF217, RNF5, RPL15, RPL3, RPL4, RPL7, RPP38, RPRD1B, RPS20, RPS7, RRAD, RRAS, RRP1, RRP1B, RSRC2, RUSC2, S1PR1, SAC3D1, SACK1B, SAMD14,
SAMSN1, SCAMP4, SCARF2, SCD, SCEL, SCN1A, SCN5A, SCNM1, SCRIB, SEC23A, SENP1, SEPTIN5, SEPTIN7, SEPTIN9, SF3A1, SH3KBP1, SH3RF2, SHB, SHC1, SHKBP1, SHOC2, SIPA1L3, SKP2, SLC12A5, SLC1A3,
SLC25A11, SLC30A1, SLC39A7, SLC44A2, SLC45A4, SLC4A4, SLC6A3, SLK, SMAP1, SMCR8, SMN1, SMN2, SMPD3, SNRPA1, SOCS6, SORBS1, SORBS2, SP1, SPAG9, SPAST, SPECC1L, SPTBN1, SRC, SRCAP, SRI,
SRRM2, SRSF11, SRSF2, SRSF3, SRSF4, SRSF7, SRSF8, SSH2, STIM1, STK10, STK11, STK24, STK26, STK3, STK38, STK39, STK4, STYX, SUCLG1, SUGP2, SUN1, SUPT16H, SVIL, SYBU, SYK,
SYNE4, SYNRG, SYT6, TACC2, TACC3, TADA3, TAMALIN, TAOK1, TAOK2, TARS1, TBC1D1, TBC1D3, TBC1D4, TBC1D5, TBXA2R, TCEAL1, TCF3, TERF1, TESK1, THEMIS2, THOC5, TIAM2, TIRAP, TJP1, TJP2,
TJP3, TLN1, TLN2, TMEM169, TMEM245, TMUB1, TNFRSF1A, TNIK, TNNI3, TNS1, TNS2, TOR4A, TP53, TP53BP2, TPD52L2, TPRG1L, TRA2B, TRAF2, TRIO, TRIOBP, TRIP12, TRMO, TRPA1, TRPC1, TRPC6,
TRPM7, TRPV6, TSC22D4, TSN, TTBK1, TTC7A, TTF1, TTK, TTN, TUT7, UBASH3B, UBR4, UFD1, UHRF1, ULK1, UNK, USP14, USP15, USP24, USP32, USP43, USP54, USP6, UTP15, UTP25,
VCL, VDAC1, VDAC2, VDAC3, VDR, VEPH1, VHL, VIRMA, VRK1, WASHC2A, WASHC2C, WDR11, WDR37, WIPF2, WNK1, WNK4, WWC3, XRCC6, YBX3, ZC3H18, ZCCHC17, ZCCHC7, ZDHHC18, ZDHHC8, ZFYVE26,
ZIC1, ZIC2, ZIC5, ZNF148, ZNF24, ZNF316, ZNF57, ZNF574, ZNF587, ZNF592, ZNF668, ZNF687, ZNF691, ZNF771, ZNF777
